Organism: Mus musculus
Source: Rat Genome Database disease ontology annotations
Evidence codes: IAGP association of genotype and phenotype; ISO sequence orthology

Genes annotated directly (1):
- Lrp2 (low density lipoprotein receptor-related protein 2): IAGP from MouseDO; ISO from CTD; ISO from OMIM; 1 more

Disease: Donnai-Barrow syndrome
A syndrome that is characterized by facial and ocular abnormalities, sensorineural hearing loss, agenesis of the corpus callosum, variable intellectual disability, and proteinuria that has material basis in homozygous or compound heterozygous mutation in the LDL receptor related protein 2 gene (LRP2) on chromosome 2q31.
Identifier: DOID:0090144
Synonyms: DBS-FOAR syndrome; diaphragmatic hernia, exomphalos, absent corpus callosum, hypertelorism, myopia, and sensorineural deafness; diaphragmatic hernia, exomphalos, absent corpus callosum, hypertelorism, myopia, sensorineural deafness, and proteinuria; diaphragmatic hernia-exomphalos-corpus callosum agenesis; diaphragmatic hernia-exomphalos-hypertelorism syndrome; diaphragmatic hernia-hypertelorism-myopia-deafness syndrome
Parent terms: is a autosomal recessive disease; is a sensorineural hearing loss; is a myopia; is a syndrome; is a congenital diaphragmatic hernia; is a renal tubular transport disease; is a proteinuria; is a Agenesis of Corpus Callosum
